Organism: Homo sapiens
Source: Enrichr library PheWeb 2019
Set type: genes mapped to variants associated with a trait
Resource: http://pheweb.sph.umich.edu/

Genes (27):
DMD, STK3, ASTN2, RXFP2, CDC7, NREP, SMUG1, ATP12A, PRPF8, RBFOX1, ASB3, HMGN3, MIR646HG, NPVF, ERLEC1, GPR75-ASB3, ASCL5, C7orf33, FAM47A, ST3GAL4, NALF1, MTRF1, STXBP6, ELFN1, ASB7,
AL033381.1, PPP2R3B

Gene list: Subjective visual disturbances
